microRNA set: MED13
Species: Homo sapiens
Database: miEAA, NPInter precursor

microRNAs (3):
- hsa-mir-1303
- hsa-mir-411
- hsa-mir-30c-1
